Organism: Homo sapiens
Source: Harmonizome dataset HPA Tissue Protein Expression Profiles (part 1 of 2)
Set type: tissue
Association: protein-tissue associations by differential expression of protein across tissues
Measurement: protein expression by immunohistochemistry

High expression (1687):
OBSCN, FAM168B, LIN54, MAP4K3, PGBD2, CCDC38, NR1H2, ALK, NKX2-3, PCDHB15, SYDE2, SAE1, OSMR, USP8, PSKH2, MTERF4, TMEM38A, RASGRP2, CCDC80, LEAP2, PDLIM3, TMCO4, KCNQ5, DMRT3, FABP12,
RWDD2B, PHLPP2, IRGQ, AMTN, ACOX2, MAP2K3, CDON, IRS2, FASTKD5, B3GALT4, FLJ40288, DGKE, DTX3L, CYGB, LRIG2, TRIM43, TMEM61, NEK7, PI4KB, PRPF3, LCN8, SPINK9, SELENOT, SLC5A12, LRFN3,
USP29, TGFBRAP1, ESPNL, CGRRF1, FAM53A, CLNS1A, ADGRF1, C2orf76, NHERF4, GJB6, ANAPC4, BCL2L13, CFAP61, RFC5, MAPK12, SESN3, MAP2K5, FBXW8, ADTRP, JAG2, SP140, TACR3, PIP5K1B, UFD1, DAG1,
MOB3C, CNKSR1, MOB3B, MOB3A, TTN, SLC35A3, COL5A1, PDLIM5, ZNF557, PPCS, ZC3H10, AFF2, SLC25A25, KCNH7, TCEAL7, SORBS3, SV2B, ETFBKMT, TMX2, FXYD7, DPP3, PLPPR5, C1QTNF9, C1QTNF9B, FBXL8,
FAM120C, COL12A1, FLNC, USP50, ATG101, NEURL4, LMLN, ZNF837, SIK2, ARMC2, LRRN1, RNF113B, KCTD4, STPG3, ZNF804B, PCDHB14, SKA2, LINC00254, STEAP1, TUT7, ATP13A5, PARD6B, KIFC2, RAPGEF1, ILK,
SBK2, PHACTR1, NUDT16, HSPB2, DHX30, LRRTM1, SGK2, PRKAA2, METTL27, RBFOX1, NOS2, DENND5B, SCGB1D2, ATP2A2, ADAMDEC1, KIF7, SPATA17, DAPK1, UXS1, MYOM2, ZSWIM6, MGAT4C, LOH12CR2, MEF2C, PRRT3,
HLA-DOA, KLHL40, MYOZ1, MYBPC1, TNNT3, TNNI2, CACNA1S, KLHDC7A, OSGIN1, HSH2D, MYOT, MYPN, SPATA46, DHRS13, CLUH, UBE3D, MAEL, PARP4, LRRC8A, ICA1, KCNC4, YJU2, MCRIP2, CAPN3, STK26,
AIDA, TBC1D21, PLEKHA5, OAZ1, SLC10A2, COMMD9, TRIM71, KCNH5, WDFY1, CNOT6L, APOL4, ST6GALNAC6, TRIM8, IQCF5, CALHM4, RGL1, PNRC1, CPOX, STRIP1, MEAF6, ERRFI1, KLHL41, CACNA1G, CLDND1, ITLN2,
SBNO2, FAM20C, ATP2A1, C22orf31, PAQR3, MACF1, MAP3K10, HAPLN2, MYH8, TNNT1, KIAA0408, TNIP1, EYA4, NEB, FAM171A2, ZBED10P, MAMLD1, TRMU, NAA40, CACNA2D1, TNXB, PHKG1, ZHX2, PLPP6, FRMD4A,
PCDHB1, NCMAP, NBR1, ANKRD20A2P, KIFC1, GPRC5B, FARSB, OLFML1, TCAP, SH3BGR, TNNI1, MYH2, FBXO27, MYOZ3, TMEM107, TTI1, NOP9, RCN3, BMPR1A, GNA15, SDHD, GABPB2, IGSF22, WDR26, BDNF,
MBNL1, VSX2, JPH1, PCDH12, ANKRD2, OSBPL6, PDE7A, TOMM40L, FAM184B, MATN1, RIN1, LOC102723848, SLC39A1, WDR17, MYBPC2, TONSL, XAGE5, PEX7, FAM32A, PYGM, DUXA, SAMD7, PLIN4, RYR1, CPPED1,
TRPC3, NEK2, SRPRB, MYLK2, OLFML2A, FOXR2, PAXIP1-AS2, FIMP1, NMB, NOG, WFDC10A, ST6GALNAC3, NUDT16L1, PRMT9, MB, TRMT44, MYOZ2, PERM1, TNNC1, MYH1, MYH7, TMOD4, FBXW9, DMD, NLRP14,
MSH3, CHRNB2, AKAP6, MAGEB18, MYT1, TNFAIP6, SLC36A3, MYL3, PTDSS1, ZCCHC14, GPD1, SFXN4, DEUP1, CPXCR1, DNAJC4, STARD6, VN1R4, PIM1, ZNF79, MYL10, NPDC1, CFL2, MYH4, SLC10A7, LOC113230,
DGKA, ZNF862, C8orf74, HELT, PNMA2, CYP2S1, DDX27, P2RY14, POMZP3, AK1, SIDT2, TEK, TNNC2, PRSS53, RBMS3, VPS39, KIAA0319, CA14, COL8A1, ZSCAN23, BTN2A1, MYOM1, CKM, PABPC4, CSRP3,
CAVIN4, RNF148, SNX6, CALML6, TRMT112, PIKFYVE, SEMA5A, WDR74, VAMP1, ZBTB6, NDUFS8, PTCD2, SGSM1, CCNC, USP35, KCNT2, PRAMEF12, OGFRL1, RAD9B, DNAI7, FASTKD3, ST3GAL6, MAEA, CCKBR, TMEM231,
FNDC5, SYDE1, CDC6, UBTD2, ANKRD20A4P, OPTC, C3orf22, VRK2, TXLNB, PM20D2, RAX2, DEPDC1B, ADM2, XPR1, TMEM150B, EDN3, RECQL5, NT5C1A, LSR, PSMC3IP, ENOSF1, NRAP, ART4, APOC4, HRC,
TOR3A, CASQ1, PPP1R3G, CDKAL1, USP7, GLRA3, PRC1, LRRC19, ACTN2, IGFL2, IGSF9B, SINHCAF, SLC39A13, C5orf34, TRMT2B, PLN, LPCAT1, OR10K2, OR10K1, SPATA24, MANBAL, C1orf159, SATB1, NLRX1, UNK,
RFC1, CCDC137, OR4Q3, SKP2, DES, ZNF212, NEK3, ZFP82, WSB2, TMEM35A, CA3, AP1S2, ACTA1, FAM181B, ANKDD1B, KCTD15, ALKAL2, IGLON5, CAB39L, FERMT2, WDR48, CLCF1, SLC2A12, ARMC8, PLA2G4F,
PEX5L, SCYL2, SOX11, TRAF7, ATXN7, CIMAP2, OR6M1, CXXC4, HTR1A, CLEC2L, WDR93, CNMD, GRXCR2, ZC3H3, KBTBD13, IGIP, SHCBP1, KIDINS220, SETX, SLC71A2, MYH3, FAABTP, CACNA2D4, MPZL3, SLC47A1,
ARV1, GPCPD1, IFT56, MRGPRX2, CDH15, DMPK, RSPH3, ZNF320, KCNC3, SCMH1, LOXHD1, TAS2R42, SLC51A, RTL10, ATCAY, ARHGEF18, TPK1, HFM1, SYNPO2L, MTRF1L, IBTK, IDE, WDR38, HAPLN3, SARM1,
NOX4, ESYT3, GPR84, SPATS1, QTMAN, KRTAP20-3, HTR2A, PPIAL4D, PPIAL4G, CENPH, CCDC27, STARD4, FEZ1, GPR4, CXorf65, ZNF565, SYNM, PLK5, MYL12B, ZNF264, SPAG4, RHOT2, RTN2, SACK1E, CCDC25,
DYSF, SQOR, ANAPC10, B3GNT4, NID2, MIA, SPOCD1, NSMCE4A, OR2AT4, GRID2IP, NDUFAF6, CLIC2, INTU, UBASH3A, CACNA2D3, ACSL1, NUDT10, NUDT11, NUDT3, ADO, NFXL1, UBE3C, CDH13, RNF169, MYCBPAP,
CD300C, EMC10, CHRM5, MEX3B, SLFN12, TIRAP, LMBR1, MTHFD2L, LOC100506302, RFX4, SMPDL3B, ELFN2, ATAT1, C2orf15, RNASEK, TNS3, DBP, NLRC4, LMOD2, P2RX6, SPMIP7, ADGRG6, TEX2, TRIM46, PPP3R2,
PPP3R1, NTN4, SKOR1, FABP3, FHL1, CDK19, NMUR2, TNFRSF17, LGR6, ECRG4, BTLA, ACAD11, RPL39, ROS1, SLC16A10, ACVR1, CUTC, FFAR2, UGT3A1, ULBP1, TEKT3, WFIKKN1, NALF2, TOMM20L, RNF151,
SHROOM4, CPNE2, PLEKHG5, BBLN, RPL3L, ZNF343, HMCN2, CAV3, SHISA5, IL5RA, THY1, POGLUT2, BPIFC, PREX1, EMILIN3, ITCH, AMFR, ARHGEF26, ARHGAP11B, SLC35E1, SMYD1, SYNPO, ADGRA3, PGBD3, ERCC6-PGBD3,
CCDC198, PIGM, TRDN, PADI2, ARHGDIG, UPK3B, DNTTIP2, NLRP12, SYNGAP1, TRIT1, EEIG2, TRPM8, CHRM4, TPRA1, HYAL4, ZNF215, DUSP29, TMEM151A, SKAP2, SUCO, SOBP, NEGR1, NQO2, SLC38A4, PLEKHO2,
GASK1B, PRSS8, ZNF671, SIRT2, OCA2, HABP4, PPCDC, ACSBG2, F12, CMTM8, ZNF436-AS1, LRATD1, GSAP, TCEANC, FNDC7, ZFYVE27, TDO2, C20orf144, ZSCAN25, STX19, PBRM1, HSPB6, COL9A3, GIN1, NKAIN4,
OR5T3, LOC102723473, THOC5, SLC6A17, ARPP21, PARP10, DRGX, RNF139, SHISAL2A, HSF5, ADRA1D, TBX15, ZC3H12D, MYORG, DPM3, PBXIP1, KLHL35, SRF, C1QTNF8, C5orf22, F5, C11orf87, DCBLD1, PIANP, KIFBP,
PLEKHG6, FXYD1, TIGD2, RNF187, BTBD7, NANOG, TPM1, TRAPPC9, RHNO1, KNDC1, AMPD1, PATE4, FBXO47, CDC25B, PDE6A, GPR155, USP43, FOXO4, ZNF213, SYCE1, YRDC, LINC02908, MEAK7, SLC44A5, NECAP1,
DUSP15, NIBAN3, NDUFC1, PRSS12, ARPIN, HMOX2, SNX24, RAD51AP2, IFT172, CCDC66, ENTPD8, HEATR1, SYNPO2, TBC1D16, MAP7D1, WNK3, KLF16, TACR2, KIF19, FAM124A, HYDIN, SLC27A6, TMEM235, DPY19L4, ATG12,
SLC37A1, GTPBP1, GREB1L, REV1, UGT3A2, C6orf163, ZNF396, WFDC3, DEFB121, GPR82, SLC7A7, ARID4A, GRAP, NPR2, CTXN2, GARNL3, AXL, GPSM1, MTMR4, SLC34A1, RNF2, SGIP1, KNSTRN, SORL1, SIX1,
ERGIC2, SLC38A11, FGF10, MAP4K5, KLHL25, ARL4C, NAA38, ZNF791, SLC11A1, PTPRQ, ZNF605, LY6K, EEF1A2, LAMB2, CD1E, OR4K15, SMG1, PDILT, ARGFX, FHL3, CHADL, MIER3, DUOXA1, SLC25A37, PMS1,
LYRM4, GEM, FASTKD4, TMEM119, FSD1, LRRC72, ENO3, ZNF287, IRAK4, IL17A, SLA, ARRDC3, RFESD, GPR32, CLPS, GZF1, ANAPC13, UNC45B, TNFRSF9, MED21, DCDC1, YBX3, LOC401040, KCNQ4, ATG4C,
MEF2A, MYO18A, ST8SIA6, BNIP5, MAGI3, TAC3, ADRA2C, IGSF8, SQSTM1, DPPA4, GDAP1, ZNF350, ADGRA2, BRD2, KCNB1, KIAA0825, PLIN2, GDAP1L1, CDNF, BPNT1, LHFPL5, ALPK1, BBIP1, RALGPS2, COMMD5,
ZNF114, DLX3, TMEM82, CIAO3, COPB1, SYNE3, TTC13, C21orf91, TAF6, TTC9B, C2orf66, ARHGEF38, CCDC82, CCNL1, AP4E1, CEP20, DEFB113, C11orf91, SMIM7, MPV17L, C15orf40, DSN1, IL1R2, EXTL1, GLCCI1,
CLDN12, ARRDC1, SLC13A4, MS4A3, RNF4, ZNF554, TPH2, ZNF417, CHRD, SNX25, SPEG, IP6K1, SPATA6L, TMX3, XRRA1, TBKBP1, ITIH3, OR2B11, ANKRD10, SIX6, SLC37A3, ABHD17C, LRRTM2, ADGRL2, GLB1L3,
RNFT1, PPM1L, FOXA3, RPL7A, SERINC1, GAB4, APOL1, RASGEF1A, CCDC157, PRRG2, CAND2, PRKD3, CARD6, MYH15, GPR176, DDX19A, SLC24A2, GAL, DLGAP2, ZNF584, CCDC172, PUM2, RBM20, TAFA1, ASB10,
RNF41, GCNT4, STRA6, MAGI2, KBTBD12, FOCAD, KCNK15, SLMAP, LRRC3B, NME6, LDHAL6B, AGGF1, PSTK, BAAT, UBE2D4, UBE2D2, UBE2D3, UBE2D1, ZBTB32, TRIM77, CD300LD-AS1, ARHGAP32, DNAH14, PPP6R2, TRIM54,
WAS, GPR158, KMO, ELOVL2, DISP1, NAA11, FPR1, COL4A2, SASS6, GNPAT, STT3B, BAG2, RSPH10B, LAIR1, SLC14A1, MLXIP, CHDH, CTU1, DMP1, ZC3H12C, ZNF184, AKAIN1, PHKA1, PSAPL1, ZNF749,
AKAP14, HSPB7, RNF25, P2RY4, FHL5, C22orf23, RAB28, RPS6KA2, GIMAP1, CCDC121, AXDND1, TMEM190, TTYH1, SHISA3, RSPRY1, SGCZ, PNPLA1, LSM10, HAUS6, XIRP2, BRD3, ACSM6, SLC9A8, DMRTC1, ZEB1,
RAPSN, KIF5A, PIGP, NLRP10, NRDC, TCEAL2, C1orf141, EMCN, INSYN1, LDLRAD3, HIGD2A, PWWP2A, STBD1, NANOS2, ABI3, DEPDC5, CHD6, ODAD1, MASTL, NLGN3, NUFIP2, ST3GAL5, KRCC1, ATP6V1C2, LIPN,
LRRC41, GPAT2, NUSAP1, MID1, PCDHA5, HERC5, NPEPPS, AP3S2, ATP8B1, CAMK2A, UTP14A, WDR83, RNF133, PXDC1, JSRP1, CNTN2, FBXO45, MDGA1, KCNJ1, NEU3, SHANK2, LRP12, STAP1, RNF144A, IFNGR1,
AMD1, TENM3, CREBZF, GATD1, GFRA1, LCLAT1, TSR1, SETD1B, DDX51, MARCHF3, CPM, PKDCC, CFAP206, HYAL2, NDST4, ADAM9, CASQ2, GPR52, MYH6, TSPEAR, ZNF197, CDH22, KLHL8, KLHL38, MYL2,
PTCH2, SRD5A3, FUOM, SYNE1, LSMEM1, CFAP65, ABLIM2, EIF4G1, ZBTB22, BAMBI, CASP5, FAM86B2, FAM86B1, EEF2KMT, EAF2, MOCOS, NT5E, ZNF236, CELF4, COX4I2, TSPAN14, IFI44, MXD4, ASIC5, POFUT4,
TRIM15, ADORA3, TP53AIP1, APBB1, MGAT1, EDNRB, MGAT3, NLRP9, SUGCT, TTC12, CLCN5, SLC52A1, DZIP3, SGCG, ZNF266, GCHFR, PRDM14, ATOSA, CAPRIN2, GAN, CNTFR, PPDPFL, PLCD4, SLC4A10, GRIN2D,
ZKSCAN8, HAUS3, SPC24, TBX18, PTAR1, RPL10A, SPACDR, APAF1, LIPT1, DPM1, CPN1, FN3KRP, CXXC5, TMEM209, MUS81, MYO1H, PHRF1, XAGE1B, KIAA0232, DNAAF3, ARHGAP29, APEX2, SRL, IMMP1L, CTNND2,
WRAP73, GSDMA, PSMG3, LOC101926966, LMCD1, IL4R, CATSPERG, ATP4A, AREL1, PRSS37, APLNR, NUDT14, ZNF12, TMEM52, ATG4A, CCL1, PLEKHA4, SPZ1, ESRRG, NUDCD1, TSEN2, MTMR14, TBCD, CAMKK1, CLEC7A,
TRAPPC12, DOK7, C1orf105, SMPD4, RPL21, DPF2, LOC151174, TRAM2, TMEM86A, LOC101928448, CEP95, CHRM3, RGS19, WNT7A, PLEKHG7, TYW3, DNAJC24, ACOXL, CIB2, KBTBD3, HIC1, PSMD7, THAP9, RASA3, INSL3,
SALL4, CIP2A, LOC100509457, ABHD16B, PPAT, NFRKB, TMEM202, PRSS35, SENP8, TMBIM6, CNTNAP3, PRDX2, ZNF454, KLHDC3, ARHGAP28, PUSL1, TMEM196, LARP1B, PDAP1, FREM2, NTRK3, GPR88, DAAM1, ACTC1, ATRIP,
KDM1A, TCEANC2, RNF217, RNF14, SYT13, RRP7A, BLTP3A, KCNK18, PPP1R12B, LDB3, NOMO2, CDHR1, LMF2, TRIM10, ANKRD22, DHFR2, ZBTB49, DYNC1I1, ODF1, ANKRD23, ELP5, CARS2, LRATD2, WDR7, CLASRP,
TRNAU1AP, FAM151A, LGSN, LRRC2, GFI1B, UST, P3H2, EDEM2, LOC101929618, LAMA1, PTPRT, AHSA2P, CD274, MYL12A, NIM1K, MSANTD2, RTTN, ZFAT, DNAJC13, MYSM1, PPP2R2B, ESRP2, PADI3, HSPA12A, PGAM2,
MCMBP, UBXN6, TRMT11, KCNA5, PLXNB2, SPATA20, HOXC5, C16orf54, LEPR, NKPD1, IARS1, SFTA3, TPM3, ADAMTS9, TRPV2, ENHO, KLHL18, BABAM2, DDIT4L, HEPN1, IFT25, RNF111, ARL15, PHLDB1, C14orf180,
CCNG1, SLC9B2, COX11, MEIG1, SIGLEC7, NIPAL4, TNIP3, BARD1, CLHC1, TRIM51, AANAT, TMPRSS11E, CFC1, EFNB2, BEX5, TPRN, POP7, CAMK1D, YIF1B, LGI4, SERP2, SERP1, PRDM15, UBE2M, OVCH1,
ADAMTS4, SLC25A33, DACT1, GLT8D2, PLEKHD1, IL20, SLC39A8, PRADC1, APOBEC2, ZBED8L, ZBED11, REXO2, PRMT2IP, SPSB1, AXIN2, CDH6, OR10Q1, SIRT4, NT5DC4, POU6F2, PITPNC1, MAGEB6, TM7SF2, AASDH, MYO5C,
TSR2, PDZK1, HGS, SLC9A9, ZNF235, QKI, C10orf67, SLC35B2, UGT2A1, SLC26A4, CHMP7, PAPOLG, ZNF688, CEP78, SERINC5, FZD10, XPO1, ZMPSTE24, KLRC3, VPS13C, IQSEC2, CCDC87, SACK1F, TNFAIP3, MICAL2,
KDSR, PYDC2, C22orf46P, FANK1, GRIN2C, SYT4, TBCA, TEKT5, TRIP12, TRIR, RNF19A, LIPI, ANKS4B, BIK, ADAMTS10, CATSPERB, LZTS1, GREM1, CRB2, TSKU, KIF21B, GRB7, AP3M2, NBPF3, NEBL,
NAA15, QSOX1, MTRF1, CRK, IFI27, RAE1, SMIM21, ELOVL7, ENO4, SLC38A6, BBS9, UBA3, SEC31B, MAP3K11, NDUFA13, GASK1A, HYKK, TNK1, CNNM3, CRHBP, MRPS7, RAB20, NEXN, ZNF101, EFNB1,
SLC41A1, SYMPK, CLDN9, CLDN6, MSRB1, SAYSD1, PCNT, ARFGEF1, RTN3, UTP14C, FAM89B, SYPL2, TMX4, MYO1A, BCHE, PCSK5, ZNF771, DCLK3, ADIPOR2, LGMN, PLOD2, ZDHHC14, SPCS2, NBPF20, SUMO3,
PARVA, REPIN1, ALOX12, ICMT, DNAAF9, GRWD1, PI4KA, MEGF10, QPCTL, DIPK2A, ADAM32, SENP3, PRKG1, FBXO34, PDCD1LG2, KNCN, SERINC2, GPALPP1, GLI4, CDRT15, NEO1, SPATA21, FOXRED2, MRS2, DTNA,
ERMAP, PAIP2B, UGT2B17, UGT2B11, UGT2B15, UGT2A3, UGT2A2, UGT2B28, LOC101929773, UGT2B7, DPYSL5, IL36R, ZNF717, ANAPC16, LRRD1, SLC25A1, OTOF, MRPL35, USP47, RTP2, HEATR6, TMEM39B, CD101, B4GALT3, ANKRD13B,
ART5, AGO2, KLHL36, ZNF710, KCNF1, POU6F1, TBC1D12, FDPS, RSPH14, FBXO24, ADIPOQ, IKZF5, EGR4, RSPH9, TP53INP2, CES5A, CD163L1, NAGLU, KIF1C, TRIM67, MYG1, PPP1R16A, ITIH5, KIF14, ZNF143,
FOXN4, MDM4, CHCHD10, SGCB, SMARCD3, C10orf120, TMTC2, TM9SF4, CHKA, CDC42, FAM178B, TM4SF5, PDZRN3, PLPPR4, RLIM, FBXO16, CLMB, FHAD1, PANX2, RLF, FIGN, ZNF239, DCAF11, STXBP3, TBC1D28,
PLBD1, CUL7, ZNF428, ARRDC4, ZNF570, RBMS2, KLHL3, STK11, ILRUN, PLD4, EFNA3, GTF2H1, NOVA2, MAP3K13, ABCG4, ZBTB20, TMEM266, SLC2A7, INPP4B, NPR3, ENAM, RETNLB, MTMR11, CIMIP2B, AHCYL2,
KHDRBS3, FZR1, HK2, S100A1, HCN3, IP6K3, PPP1R12C, NAV1, BANF1, C2CD4B, CSRNP2, RAPGEF5, RGPD1, SPATA31H1, MTCH2, ANKDD1A, GFRA2, SARDH, FIBP, INTS5, PIWIL4, FSTL5, TOGARAM1, TSPAN33, SLC25A17,
BBS7, ITGA11, AK8, LAMA2, AFG2B, OR2D3, NRCAM, PRIMA1, SRP19, MGC34800, DMAC1, ERGIC1, FFAR4, TRIM52, MAGED4B, RNGTT, GDNF, PEX2, SPINK8, TRPM2, CCDC142, ZNF524, PIK3IP1, POU4F3, ASCL3,
GAL3ST4, UBXN11, TTPAL, VSIG8, MOCS3, ABRA, MSANTD4, ARHGEF10, PCYT1A, PLEKHM2, ITPKC, MAP7D3, HDIP1, ST7, PPM1K, DGCR8, ANKUB1, PPP1R12A, KCNJ3, CYB5D2, SLC44A3, SCAMP3, BAG1, TNFRSF11A, SUSD5,
ANKRD18A, ITPRIP, BPIFB1, EPS8L3, EIF4E1B, BRIX1, ZNF567, PNRC2, ANKRD18B, RPF2, NDST3, ERI3, DSG4, MTMR10, SLC30A1, ANP32E, OOSP1, MTFR2, P2RX2, DST, MTHFD1L, LRP5L, GLB1L, LINC01620, PARP16,
PHLDA2, OTOL1, XKRX, LAMB1, ABITRAM, NIN, PDGFB, RGS9BP, POLR1G, MIR1915HG, FCRL3, CFAP47

Low expression (2847):
DCAF1 KLC1 TMEM50B EDIL3 HSP90B1 AAMP GTPBP8 COA7 HLCS DHRS1 THUMPD3 ABCE1 SH3BP2 RABL6 MX1 YWHAQ VAMP7 IVD XKR6 SLC39A14 ZSWIM1 CAPNS1 NMT2 UFM1 LMAN2L
MNMIP1 GTF2A1 RPL26 HDAC1 ATF2 HSPD1 CANX MAB21L3 TRIM65 PRRC1 PRKAG2 GMDS TPRKB COPA CHD2 MAPK1IP1L PEX26 RPS20 FAM167A-AS1 GORAB TAOK1 PLA2G4C BET1L IMMP2L NDRG1
ZNF740 BTBD3 TIMMDC1 SUPT20H ASAP1 SZRD1 VASH2 MAP3K4 DCAF8L1 REPS1 RPL12 EFCAB14 NTF3 PHC1 ZNF397 METTL21A GPANK1 PRORP RAET1E ACER1 EFNA1 ACBD3 PIK3R4 NSFL1C RXRB
PDE12 TMEM115 RPL3 PRKCSH TRIM33 RPL27A ASAP2 ADGRF4 NPAS2 UTS2B PAFAH1B2 MYO1C ADAMTSL5 TRIP11 CWF19L1 LOC101928623 HHIP STK33 ZC2HC1A SNHG28 MYEF2 CDC42BPB RPS29 SNORA41 ARHGEF28
APMAP C2orf80 RALGAPA2 DCC PCNX2 RBM39 ANKS6 GPSM2 RPS21 COPS6 XYLB FES VASP SSBP1 PSMA6 EIF6 RPL13A PSMC1 SLC35H1 ADNP SEC62 GPC6 EIF3E AKTIP KCNQ3
GALNT18 EDARADD ARCN1 SYAP1 DNPEP C9orf163 PRKAB1 RPS4Y1 RPS4X GBA1 ARL5A ARL5B LKAAEAR1 LZTS3 PEX19 PDIA3 IFT122 GID8 SYNE4 IQCE DRC11 SLC18A2 POGK ACOT9 PLXNB1
GMPPB UCP3 FGD4 ZNRF3 UBR7 CBX4 WNT7B LRRC57 EMC1 ALKBH1 MRPL23 TAS1R1 DISC1 BMP6 CBR4 RPL17 OSTN LRRFIP2 GDI2 ITM2B ZNF234 IGSF10 CCNY PPP1R2 DSTN
INTS6 CCDC40 LIMK1 STK17A RAD9A ZCWPW2 APH1A TMCO6 FAM120A CAPN13 AGPAT2 HRNR WDR75 NIPAL3 MRPS26 GLUD2 MICOS10 GOLGA2 AAGAB LAMTOR3 RNF10 TBX4 SNRPA1 TCEAL1 ZNF233
DGKD NOBOX MCCC2 KGD4 GRPEL1 GFPT2 GLUD1 CCL2 PROSER1 ATXN7L1 DCAF5 MSH4 MICOS10-NBL1 AHSA1 NME3 PDZD8 CREBBP ZGLP1 CLTC RPL27 CDK17 ZC3H13 RBMX2 EML5 SND1
CNIH1 SCFD1 SNORA57 IFNGR2 TMED2 PPP2CB TIPARP SLX9 USP51 ACAD9 PRDX1 UGGT1 ISG20L2 ARPC1A PDIA6 GGA1 OSM CYB5R4 PSMB1 NDUFA5 CEP350 DDAH1 KLKB1 OTULIN INTS6L
HNMT GET3 GPR137B SCAMP2 VPS26A REC114 NDE1 MRPL20 BCDIN3D PRXL2B HYLS1 DEMA1 DENND6B SEPTIN7 RPS23 KCNA6 SPATA32 ZFPL1 SCN9A ZSCAN22 CD276 PNPLA4 VPS35 INO80C ERP44
TBC1D20 NUDC STX17 BEND3 ATP5ME NRK COMT CHID1 IVNS1ABP MPND KLRB1 PPME1 BRD8 PA2G4 CDK18 ADA CTAGE9 MIA2 ZNF37A CAPS2 RPS15 PROSER3 AFG2A OXSM HOXB9
GORASP2 GFOD2 TTLL1 RER1 ST6GALNAC1 GLS2 MZT2A MZT2B TMC7 TRIM66 BPNT2 ATF7IP SMG8 ISM1 PEAK3 TCF25 KCNH3 CDC42EP4 C4orf36 PABPN1 BCL2L2-PABPN1 NHLRC2 LOC102725475 SLC37A2 GINS4
TMED10 PRDM5 EIF1AX EIF1AY PRPF6 TESK2 IDH3A WDR44 DAZAP1 NAXE P2RY6 CD99L2 TMEM8B HEBP2 COQ4 NME2 QSOX2 PARP12 DERL3 PABPC1 ZNF285 KRT86 ZRANB3 C8orf58 STC2
SGSM3 MAP2K7 CACYBP CARHSP1 TBC1D4 GDI1 RPSA LRRC73 SFXN1 SHE HCRT DPP7 MAD2L2 RPLP2 RPL9 DNPH1 POC1A TM2D3 CRELD1 MIA3 ZWINT NR3C2 P4HA1 RUBCNL TNFSF18
PICALM GJC3 PEX16 IGF2 GPC3 ERAP1 SERPINA7 ST13 RERE ZNF619 IL18R1 CTNNB1 TRIO MKRN1 SLC38A2 SLC25A12 GRN PSMA2 NUCB1 LMBRD2 SLC6A3 NOX1 POR SOX2 RAD50
CST3 INPP5B RPS10-NUDT3 SEPTIN9 ATXN2 RPS3 NDUFAB1 CAMKK2 TEKTIP1 AGPAT4 HSPA9 PARM1 ZNF700 ZNF69 ZNF763 ZNF439 ZNF440 SHMT2 CEP295 SCUBE3 LURAP1 NR2F1 PPP1R3D TM9SF1 RNF26
SFMBT1 EIF4EBP2 PARP6 CCT6A WASL SLC36A4 PCDH7 CEP290 OR6K3 RAVER1 DOCK3 PPEF1 SKP1 EMC2 DBNL TIMM13 TIGD6 COPE ARHGEF16 HAUS4 TMEM45A FFAR3 TEX14 PLEKHA7 CHRM2

Set: skeletal muscle
A usually voluntary muscle made up of elongated, multinucleated, transversely striated muscle fibers, having principally bony attachments. (BRENDA Tissue and Enzyme Source Ontology, BTO_0001103)
